# ZNF69 (zinc finger protein 69)

Organism: Homo sapiens
Source: ChEA3 tissue library, retina
Content: genes co-expressed with the factor in samples of this tissue

Co-expressed genes (299):
RP11-15H20.8, ZNF682, RP11-420K14.6, ZNF551, ZNF730, BNIP3P27, RAB11FIP1P1, SMAD4, CTC-325H20.7, ZNF738, ZNF708, ZNF833P, ZNF207, ZNF887P, ZNF154, RBM41, ZNF559, IPO5P1, ZNF528, BNIP3P17, DPY19L3, ZNF286A, IGF2BP1, ZNF235, CTD-2027I19.2,
LRRC37A4P, PHF6, BNIP3P26, ZNF43, ZNF587B, ATAD5, NCBP3, DOCK11, ZNF711, ZNF443, ZNF260, MBTD1, CARD8, UBE2Q2P2, ZNF20, RP11-420K14.2, OGT, THOC1, ZNF781, ZNF559-ZNF177, ZNF846, TTC28, SPIN4, ZNF397, UBTD2,
DNMT3B, ZNF714, PAXBP1, SSH2, SRSF1, ZNF417, ADNP, ZNF558, C18orf54, YPEL1, GOLGA6L9, CASP2, MTCL2, MTMR4, MARCHF6, ZNF532, DCC, ZNF137P, LIG3, ZFP90, BNIP3P40, JADE3, WSB1, RP11-420K14.3, ZNF280C,
ZNF266, TP53BP1, RPL7AP10, LL0XNC01-116E7.1, ZNF587, RPAIN, RPS23P10, BRI3BPP1, ASXL3, VASH2, POLG2, SFPQ, CCP110, RP11-255H23.2, HNRNPA3, HDX, C21orf91, VN1R83P, PBX4, FNBP1L, ZNF507, PARD6G, VN1R81P, RIBC2, DDX52,
BNIP3P16, TMSB15B, NUDT11, ZFP30, NASP, SNX6P1, TTLL9, ZNF45, DCAF7, CD24, SMG1, MEX3B, SYNRG, ACACA, ONECUT2, SETD6, RP11-403E24.1, ERI2, TGIF2, AC109631.1, ZNF849P, ZNF749, CELF1, ZKSCAN2, HMGB3,
RNF24, BNIP3P9, APAF1, ANKRD50, PDE7A, BRIP1, ADAMTS18, ZNF112, MEX3C, DACH2, ZNF146, MTCYBP21, MSL1, RBMX, MSANTD3-TMEFF1, ZNF841, IRGQ, MAP4K4, STX16-NPEPL1, SMARCE1, DDX39B, SLC7A3, PLCG1, SREK1, UBXN2B,
FBXO11, RPL23AP81, HDAC2, MIB1, LUC7L3, PYGO1, TTC3, TCF12, NRAS, RP3-389A20.5, MTND6P21, H2BW2, ZNF8, MYEF2, TMEM170A, SMC1A, ZIC3, PLEKHG2, RGS17, BNIP3P24, ZNF85, ILF3, ZNF878, TOP2A, ZC2HC1A,
ANKFY1, CTPS2, XPR1, SRSF11, RALGAPA2, DYNC1LI2, RNFT1, CASK, XXBAC-B562F10.11, ZNF117, PAFAH1B1, LTN1, SMIM17, PCDH11X, AADAT, SRSF10, ZNF431, EZH2, LIPI, CNOT6, ZSCAN2, LBR, ZNF778, CTD-2553L13.7, MAT2A,
SCUBE3, IREB2, RBM25, HP1BP3, FBXW2, SPAG9, CTC-559E9.6, TIA1, GTF3C4, TTI1, H3-3A, ZNF227, CTD-2542C24.3, LMNB1, ERV3-1, SMARCC1, KIAA0408, KIAA0753, DCX, SPIN1, SPTLC2, CCDC14, ZNF320, HIP1, RRN3P1,
GOLGA6L4, ZNF84, ZIK1, PBRM1, SS18L1, FARP1, HIC2, MYSM1, DDX17, SETD5, BRWD3, POGZ, TCP11X2, GEMIN8P3, ICE2, BPHL, NKTR, ZNF827, LUC7L, HNRNPA1, GJC1, RGL4, GSK3B, WASF1, SPRY3,
ZNF565, MEX3A, SRSF6, STMN1, SMARCD1, ZMAT1, ZNF618, ZNF607, MSI2, BICD1, RADX, MSANTD2, NONO, ZNF726, ZBED4, NFYA, E2F5, NUP62CL, ZNF610, RP11-488L18.4, RP11-242D8.2, FIGN, MED28, NINL, GOLGA2P7,
RP11-258C19.4, LRCH2, CEP170, LRRC28, RPGRIP1L, USP24, FAM227A, ADGRA3, SLC25A36, MUM1, AC002310.10, NAALAD2, NOL4, PIK3C3, DHX57, CPAP, KLHL14, AGPAT4, BNIP3P10, PRR14L, USP43, CHRNA7, SCML2, UBXN7
